Organism: Homo sapiens
Source: GenCC gene-disease validity submissions

Genes (1):
- ITGB3 (integrin subunit beta 3): definitive (autosomal recessive, Ambry Genetics); strong (autosomal recessive, Labcorp Genetics (formerly Invitae)) PMID:273800 PMID:21917754

Disease: Glanzmann thrombasthenia 2
Identifier: MONDO:0031009
